Organism: Homo sapiens
Source: Harmonizome dataset COMPARTMENTS Experimental Protein Localization Evidence Scores (part 2 of 2)
Set type: cellular component
Association: protein-cellular component associations by integrating evidence from experimental studies
Measurement: association by data aggregation

Genes, continued:
TTC33, TTC32, TTC31, SKIC3, TTC36, GEMIN8, GEMIN5, KRABD3, MLKL, KIF18A, KIF18B, TGM2, EIF3I, EIF3L, EIF3A, EIF3B, EIF3E, NOL11, BARD1, TUBD1, DBF4B, DNAJB9, DNAJB6, RNF149, RNF141,
RNF145, RNF146, NENF, NTAN1, TBXAS1, INPP5B, INPP5J, MSANTD2, VPS37C, HOMEZ, CASK, ADAM23, ADAM22, CBR3, ANXA1, ANXA5, MEST, CPT2, PFAS, PMS1, PMS2, OSER1, SLC19A2, MED12L, NXF1,
PGM1, PGM3, CDC20, PPP1R12A, PPP1R12B, VPS35, TAS2R42, KCTD6, KCTD4, PXN, USPL1, ZC3HAV1L, UPF3A, UAP1L1, ZFYVE16, MMP15, MMP16, ZC2HC1A, MMACHC, TSC1, SCLT1, CPOX, ALG14, RIOK3, RIOK1,
IL32, IL33, HMBOX1, COX14, SAYSD1, ERAP1, DDX59, DDX52, DDX50, DDX51, DDX55, GATB, DNAH6, DNAH5, GPR17, HSD17B10, FAAP100, C17orf75, GNB5, CKAP2L, CDCP1, GTF2A1, IL18BP, RPE, CSTF3,
BPTF, SOX30, CLNK, CDC14B, CDC14A, GPR174, SS18L2, UCHL1, UCHL3, ZNF404, ZNF407, ZNF408, PRELID1, FAM171B, PPP6R2, PPP6R3, FLNB, SETD1A, SETD1B, SIAE, RAB7A, LRMDA, HNRNPH3, DPH6, DCAF13,
DCAF10, DCAF16, PAPSS1, TXN, TRMT10C, SLC35E1, UROS, HMMR, RPRD2, KLHL20, KLHL23, PSMD9, POLI, CHRDL2, C2CD2L, SGMS1, PRC1, EPS15, ZNF641, GTPBP10, AFG2B, ZNF394, ZNF397, POPDC3, SPIN4,
SPIN3, IFT57, DDAH1, CRELD1, JAM3, GALNT8, GALNT6, KIF17, KIF11, NLRP2, PSEN2, WDR26, WDR25, KIF1B, ZFP36, CRYBG2, LOXL2, LOXL4, SPATC1L, LAS1L, SLC25A22, SLC25A26, SLC25A24, SLC25A25, COPB2,
POGLUT3, ABHD18, HPF1, PSTPIP2, POFUT1, SNX16, SNX15, SNX19, ICAM5, R3HCC1, CTDSPL, SMTN, TMEM87B, ZNF619, MAP4K1, MAP4K3, NRG2, EIF4EBP2, PSAT1, SLFN5, RBM15B, PXK, MSRB1, NXN, OTX1,
ZFC3H1, STAG2, STAG1, STN1, EEF1B2, BRAP, LCA5L, NELFB, IRX1, CLEC2D, IQSEC1, IQSEC2, GPRASP2, APOA1, XPO1, XPO6, XPOT, GIT2, SPARC, DBNDD2, NFRKB, BMERB1, OPHN1, SLIT2, QTRT2,
TBL2, PDE8B, MANBA, DBT, ASTE1, MED1, MED4, CCDC90B, TCF4, TCF3, PPP5C, MDN1, AMPD3, UTP18, TET1, RUSF1, TEDC2, TMEM52B, PRDX6, PRDX5, PRDX4, PITX1, AXIN1, MMRN2, CSTB,
CD38, ZFR, R3HDM1, ACADS, SEC16A, ACADL, SUCO, NFE2, ZC2HC1C, AMIGO3, FAM199X, ADAMTS10, DEF8, ALDH1A3, CD22, EYA4, EYA3, EYA2, MAFK, IGFN1, GPRC5B, KMT5C, SMC4, OGFOD3, ZNF480,
ZNF484, ZNF487, NCS1, TRAF1, TRAF3, TRAF6, ESD, METTL16, METTL14, NPR2, TMEM184B, TMEM184C, POLR1B, POLR1C, POLR1D, POLE2, GRM1, HOXB9, HOXB6, DYRK2, NR2F1, ELL3, ELL2, DCTPP1, DHRS7,
DHRS4, DHRS1, NABP2, DHRSX, OSBPL11, CFAP68, EN1, ENG, FBRS, SET, SUGP2, COL25A1, ELMOD3, FEM1B, METTL21A, PFKFB2, PPP4R1, TMED10, LTBR, MAP3K9, MAP3K2, MAP3K3, MAP3K7, MAP3K4, SMCO4,
SETD9, SETD6, PSRC1, ABRACL, WAC, WAS, GALK2, FARSB, TLN1, STRN, NTMT1, SECISBP2, CCDC83, CCDC86, ZNF567, ZNF566, FAM161B, STYXL1, TOP2B, TOP2A, FGF5, FGF3, FGF2, CMSS1, OLFML2A,
SDC4, SGCG, SGCB, SNRNP70, XYLB, DGKZ, IDH3G, DGKH, DGKI, DGKD, DGKE, ZNF169, TXNDC15, TXNDC16, ZNF160, IQCB1, NPL, LHX1, VEGFA, RHEB, EMC3, COL2A1, ARID5A, AARS2, MEAK7,
EXOC2, EXOC3, EXOC1, EXOC6, EXOC7, ANK2, CENPF, CENPE, SSH1, CENPV, CENPU, CENPT, MIF4GD, TRIB2, TRIB3, DHX30, DHX34, DHX37, CABIN1, ZNF768, EZH1, EZH2, BOLA1, NDUFB5, NDUFB4,
STAP1, ANKRD45, ANKRD44, MRRF, PHB1, KANSL3, KANSL1, SENP7, RBM39, MDFI, CARD19, ZNF30, SHOC1, ITPRIPL2, UPP2, CYBRD1, SPAG1, POFUT4, TMEM132C, GAD1, MTHFD2L, DNHD1, ARHGEF28, STEAP2, P4HTM,
DSCAM, UBASH3B, SPRING1, C12orf43, NOPCHAP1, IL18R1, CFAP58, CFAP54, MANF, PRDM1, NPDC1, HIC1, RXRA, ABCA7, NBEAL1, HARBI1, ZC4H2, ZNF266, ZNF263, TSNAX, VLDLR, FTSJ3, DERL1, DERL2, DERL3,
TIMM29, BRME1, FBN2, ZBTB26, MIR3124, GMPPA, RAD50, ILRUN, RNF38, INTS1, MYL5, XTBD1, NCEH1, MPP3, MPP7, PALS1, MPP4, SPTB, PPRC1, FNDC3A, FNDC3B, VPS50, STK33, PHF5A, DNAAF5,
CLEC16A, PLXNA1, PBDC1, MAP2K3, MAP2K6, MAP2K5, BORA, CSNK2A1, KDM5A, DEMA1, IFT122, GYS1, ETV3, ETV7, ETV6, IKZF5, WIZ, CACYBP, BRPF3, LUZP6, SPR, SPN, SP4, ATP2A1, FBXL17,
FAM169A, SDK2, THSD4, RETREG3, RETREG2, ZC3H15, MTCL1, PRELID2, BEGAIN, XPA, ATG4C, ATG4A, HMG20A, DPYSL2, TMC7, TMC3, CFLAR, RSPH3, RSPH1, LARP4B, DENND4C, RAC1, PBX4, GARIN1A, UXT,
CLCN7, DNAJA2, DNAJA3, DNAJA1, UTRN, CYREN, MRPL23, MRPL22, RNF130, RAPH1, RNF138, TSHZ3, GID8, DGLUCY, MYO1D, MYO1C, ANAPC13, BCR, PGBD2, CTPS2, CTPS1, CEP57, NEMF, LGALS1, NMB,
TRNT1, MYO10, LPGAT1, ILKAP, TAX1BP1, ZFAND6, ZFAND5, ZFAND3, ZFAND1, LGTN, SLC39A10, SLC39A14, EIF1AD, SMAD4, EVI5, MICAL2, BMP6, MTURN, TERF2, RASSF8, RASSF4, CHD3, CHD2, CHD4, TTC5,
TTC4, TTC3, CAPG, MPG, PRDM10, QRSL1, RMI1, CORO6, REPIN1, IL6ST, SBF2, DBN1, LMBRD2, PSTK, PHPT1, NOVA1, CFAP263, PPP1R7, CAMSAP2, PPP1R2, ACAT2, TPCN2, CMTR2, ERC1, CDK19,
SLC37A4, CDK12, CDK16, CDK17, BFSP1, FAM216A, MMP24, B3GNT5, B3GNT1, TSFM, DAAM2, YIF1A, MRPS34, TBC1D5, FAXC, CSKMT, PTK6, PRKAA1, ITGB3BP, ATG16L2, DDX23, ZNF155, RAB3IP, TRUB1, MTNAP1,
NCBP3, TIMM8A, INSYN1, CCDC32, TMEM200C, LBX2, GNAL, AGFG1, GET3, FST, METTL25B, PLEKHM3, GPRIN1, SLC44A2, MSI1, ENGASE, C1D, C1R, COQ3, TPX2, WWC3, GPR107, SMDT1, RNF8, RNF7,
RNF5, LRRC63, SIRAL2, ARRDC1-AS1, RAPGEFL1, KHDRBS2, CBY2, HIPK1, LEMD2, LARP1, LARP4, LARP6, LARP7, CDKN1B, CDKN1A, SLC35B2, SLC35B4, PELP1, S100A3, S100A2, LONRF3, LONRF1, SINHCAF, ANKRD11, ADAT1,
TUSC2, URB2, SEC24C, SEC24B, COPZ1, RUVBL2, NUDCD2, NUDCD1, GMNN, ZNF341, ZNF346, NUDT13, NUDT17, NUDT18, NUDT19, STX8, IFI6, STX3, STX2, STX5, STX7, STX6, RPS3A, LGI2, PHYKPL,
GNPTG, TBC1D22A, TMEM143, KIF2C, KIF2B, ENSA, KIF24, KIF23, KIF22, TASOR, TASOR2, CCDC38, CCDC34, PDZK1, GTPBP3, TIPIN, PLK1, C8orf74, POLQ, PCGF1, PCGF3, MAGED2, ATP8B2, STC1, ZBTB38,
ZBTB33, ZBTB37, SMC1A, TRIM46, TRIM44, TRIM41, NRDC, AURKAIP1, PFDN1, PFDN2, PFDN5, DDOST, RTN4R, MON2, HMGN5, HMGN2, EFTUD2, ERLIN1, ACT, CPSF7, MAD1L1, TTLL4, TTLL9, HYCC2, NOA1,
CCNE1, GCC2, PSME3IP1, MCC, FERMT1, ZNF354A, DNAJB11, SAXO6, MDM2, WDR90, SGO1, BMAL2, CD68, SHCBP1, C14orf39, NOC4L, PKN2, CSNK1D, EHBP1L1, GLIS3, DCP1B, USP13, SMIM7, UQCC5, SMIM8,
SREBF2, SREBF1, OXCT1, ZNF320, MTA3, SLC28A3, GPR183, DIMT1, POLR3GL, PARP10, PARP11, ZNF451, WSB1, MOGAT3, RPS6KA4, RPS6KA5, GANAB, MYL6B, SPNS1, ACTL7A, HEXD, CA13, CA11, RAB23, RAB26,
UBA7, PPP2R3A, NQO2, ARRDC2, KIAA0930, RABGAP1L, ELK3, ELK1, ELK4, CEP97, TRAF3IP2, C1orf21, PIGP, TMEM214, COX10, UQCC6, FBXW4, FBXW7, YKT6, RHPN2, TUB, TOR1A, TOR1B, CHCHD1, INIP,
PNKP, TDRKH, PNKD, KAT5, KAT7, RPUSD1, ZNF613, ZNF614, SLC3A2, TRMO, RDH14, C2orf80, ASPRV1, NALCN, ZSCAN25, TDRD5, WDR55, WDR54, MBTPS2, EIF4G1, MACIR, MFSD6, USP54, USP53, ASCC3,
ZNF518B, TGFBRAP1, B3GALNT2, TACC1, TACC2, JDP2, ZNF557, ZNF551, ADRM1, RPL26L1, RPL34, ATF5, ATF4, ATF3, PLPP2, GPI, PPWD1, MDFIC, SNRNP25, ANKS6, SENP8, SENP6, SENP2, SENP1, BHLHE40,
GFPT1, ECHDC3, SLC2A13, TRA2A, BRMS1L, BAAT, DNTTIP1, MYORG, CD2BP2, KATNA1, ADAMTSL1, HSBP1L1, KNSTRN, IRS1, CA4, AMD1, FGFR2, DCTD, THRSP, GCKR, UBE2H, UBE2K, NAA10, UBE2C, UBE2F,
UBE2Z, UBE2S, UBE2T, LIPT2, NDUFA8, BIRC3, EIF6, ANKRD16, ANKRD12, ANKRD10, SUSD1, HAUS7, HAUS2, MYD88, TNFAIP6, TNFAIP3, DTX3L, SDCBP, ANKRD34C, CSE1L, MARCKSL1, UNC45A, ARHGEF11, ARHGEF12, SLC39A3,
SCAF1, RBM7, RBM3, COA5, COA4, COA6, COA1, ARSA, CA6, UFC1, FBLN1, CYLD, ZNF185, ZNF181, ZNF180, ZNF236, ZNF235, TGFB1, MTERF3, BORCS5, MTERF4, VAMP4, VAMP7, VAMP8, VRK1,
VRK2, CRYL1, NR2C2, FAM184A, HSPH1, SLC23A3, GIMAP8, MYOM3, FBXO5, FBXO7, FBXO8, MYEF2, DNAJC1, CORO1C, MIDN, HECTD2, FLII, KCNMB3, PNCK, SIRT2, SIRT1, SIRT7, SIRT5, KDM6A, SLC20A1,
MFAP3, MFAP1, OFD1, GYPA, GYPC, SNAP25, SNAP23, LITAF, SNAP29, DIRAS3, SFXN5, SFXN2, SFXN1, CCT8, CCT4, CCT5, STAG3, SWI5, CROT, CIITA, ASPN, ASPH, LDLRAP1, ATN1, LRRC2,
TOB1, TNIP2, MAN1B1, LBP, LBR, ACIN1, TSEN15, SNX3, SNX7, SNX5, ORAI3, FABP7, FANCD2, NEU3, MED15, MED16, MED18, HMGA1, SLC30A5, SLC30A7, SLC30A6, SLC30A2, EML1, CNN3, CHAC1,
XKR9, SH3BGRL2, COPRS, FNDC7, OLFM2, DRAM2, RPL13A, BCL7C, BCL7B, APEX1, KMT2A, CLEC11A, RPP38, RO60, TCHHL1, NNT, RPP30, FDPS, DENND5B, DENND5A, TNC, LRG1, PML, ARMC1, MRM1,
MLST8, CEP152, CHGA, CEP20, COL8A1, NCBP1, NCBP2, PROCA1, NT5DC3, CBLB, ZNF44, PNISR, LILRB5, NOL8, NOL6, OLIG2, OLIG3, CDC42, YLPM1, C6orf52, DLD, NUDT2, COL16A1, MEF2B, MEF2A,
LCORL, EPHX4, CFAP20, APOA4, SLC16A3, SLC16A2, ARHGAP30, ARHGAP33, ARHGAP39, TAOK3, TTN, SLC15A1, SLC15A4, SLBP, HIF1A, ABCF3, ABCF2, PJA1, PRKAB2, PRKAB1, SIKE1, PAX8, LRCH4, LRCH1, LRCH2,
MBD3L1, PDE7B, ZNF106, RALGAPA1, RCSD1, PEX19, PEX10, CALN1, CBARP, C19orf25, PLEKHJ1, RNF41, DCUN1D1, DCUN1D3, DCUN1D4, DCUN1D5, IL17RD, IL17RA, AVEN, RPS19BP1, ALS2, LRRC57, CCDC149, CCDC148, MT-ATP8,
FAM3A, OSBPL8, OSBPL9, OSBPL3, OSBPL7, ERMP1, CCBE1, LMO7, ATPAF1, LARS2, ZNF75A, PSMC1, PSMC3, PSMC4, PSMC5, MARCHF7, MARCHF1, CDKN2B, WT1, HCCS, RIPOR1, ACCS, EHHADH, PID1, ZNF37A,
GSKIP, TIAM2, GFOD2, GFOD1, KATNAL1, ATG10, ATG13, ATG14, FRMD8, VSTM2L, FRMD1, GLCE, GSTM2, GSTM3, COLGALT1, RCHY1, CPT1A, MCM5, DUSP14, DUSP16, DUSP10, MCM9, SQSTM1, EPC2, IFT25,
BCS1L, CFAP276, DRC2, CCDC61, CCDC62, CCDC68, APLF, SLC25A42, SLC25A43, SLC25A45, SLC25A48, OTULINL, ANKEF1, PDZD8, UST, CABLES2, PACS1, SBNO2, SBNO1, RNF166, RNF169, ZBTB40, ZBTB41, ZBTB43, ZBTB44,
ZBTB48, TREX1, FDXR, MRPL55, MRPL50, MRPL51, MRPL52, MRPL53, DRC9, IQCE, FDX1, DSTYK, NF2, NF1, ATXN7, ATXN2, ATXN1, MICALL1, PEAR1, MREG, EBAG9, EEFSEC, KPTN, MYBPC1, SPRY4,
SLIRP, DYNC1H1, CCNB3, TPD52, GBF1, BICC1, DDT, LAMC1, RWDD4, PCBD1, RIMBP2, MDH1, PDRG1, EMC10, CASP3, CASP8, CASP9, DOLPP1, AKT1, AKT3, KRT23, KRT20, SRP19, NCF2, UNC13B,
OSGIN2, OSGIN1, RUNDC3A, HROB, MAP7D3, MAP7D2, MAP7D1, CRACDL, IRAK4, SMARCD1, ACVR1C, SOX17, PDLIM4, PDLIM5, MCCC2, ZDHHC5, ZDHHC9, TTC39A, HES6, CAPNS1, CDC123, DYNC2I1, GPR156, RPTOR, PPFIA3,
SLC25A3, KPNB1, RTN2, RTN3, IER5, SLU7, ZNF462, CYB561D2, HUWE1, PKP2, PKP1, BUD23, TMT1B, EYS, MIR4273, ELMO3, MBLAC2, ATXN7L3, ATXN7L2, RAB14, RAB1A, RAB1B, BORCS7, TMEM248, CATSPERQ,
LSM7, LSM1, DCBLD2, TPBG, MYRF, MIIP, PCDHB4, RPAP3, RPAP1, SEC23B, NAXE, TMTC4, TMTC3, TMTC1, OCEL1, GAL, SUV39H2, CPNE3, SCO2, ZNF668, ZNF669, GFRA3, SLMAP, LNX2, IFT74,
SYDE1, MCEE, PDIA6, PDIA5, PDIA4, CCDC190, MUC1, TSG101, ATE1, CFAP96, C4orf46, FGL1, CXXC5, FIP1L1, HOMER2, THAP2, THAP3, THAP5, THAP6, THAP7, C3orf52, SCMH1, BTK, CROCC, LACC1,
TXNDC9, TXNDC2, TENT5A, PRMT9, PRMT7, PRMT5, TMEM176A, DHDH, DHX57, BLOC1S4, NUP50, GCDH, PRICKLE1, PRICKLE2, PRICKLE3, PRICKLE4, CCNJL, SLC16A14, VEZT, HAVCR2, CREBL2, PLIN3, SMAP1, SMAP2, CYTIP,
TMEM120B, THAP10, THAP11, NEK11, TYW2, FLYWCH2, ANKRD26, ANKRD24, TRIM33, TRIM35, ADM, KALRN, JUNB, JUND, CD276, TANGO6, ATP5MJ, ASPDH, PTX3, ADISSP, N4BP1, N4BP2, HEATR4, HEATR3, HEATR1,
FUCA2, IKBKE, DYRK1A, IMPA1, PLAGL2, METRNL, SLC46A3, SERPINA10, H1-10, SDR9C7, H1-0, FIGNL1, COBL, PNPT1, ALOX12, INPPL1, ALKBH4, COQ8B, ADCK2, ADCK1, PRPF39, ZNF207, ZNF205, IDH2, PASK,
SIK3, SIK2, DUS3L, RAB9A, CUTC, ATP11B, TRMT61B, TRO, TSPOAP1, POM121C, LRRC8D, LRRC8A, BMF, NPM3, NEK1, TMEM25, AP5S1, SCCPDH, VWA5B2, VTA1, PUS7L, BNIP2, NAB1, SKIDA1, WDR83,
WDR89, JAG1, AJUBA, USP28, DEPDC1B, USP21, ADAMTS6, CCSER2, ARHGEF3, CDH1, RFESD, C1orf52, C1orf50, PGBD1, ECSIT, JTB, SUPT6H, DOP1A, ZNF500, ZNF503, NUAK1, NUAK2, FGD4, KEAP1, TSLIG1,
POLA2, POLA1, FBRSL1, MEGF9, MEGF6, ARK2N, ZBTB5, ZBTB4, CARD10, GLCCI1, SLC6A3, SLC6A1, SLC6A9, SLC6A8, FMNL2, MAPRE1, MAPRE2, NR1H4, OBI1, RNF216, MED28, MED21, MED20, MED27, SEPTIN5,
SEPTIN7, SEPTIN3, TRIAP1, PARP8, PARP2, MPST, ALDH7A1, LAX1, STAM2, ZCCHC9, ZCCHC2, TUT7, RENBP, ARID3A, NECAB2, NECAB1, RAE1, NELL2, SPOCK1, BTN3A3, ZNF740, ZNF749, YTHDC1, GCLM, GRHL1,
GCLC, WIPI2, PKDCC, NYAP2, ATP6V1D, ATP6V1F, ATP6V1A, DTL, ATP6V1H, RBM11, RBM19, SUCLA2, RELL1, ZNF18, ZNF16, RRN3, NFE2L2, H2BW2, P3H1, ARAP2, ZC3H11A, CYB5R2, CYB5R1, MLLT10, BCAR1,
BCAR3, CD99, CYB5R5, SOX2, SOX4, LURAP1L, INHBB, RLIG1, MIMS1, STAU2, OSBPL1A, CRTC1, CRTC3, SDHAF3, SDHAF4, SMARCAD1, ARV1, PRTFDC1, NUSAP1, PCOLCE2, AACS, NR1H3, BAZ1B, ABCC8, ABCC9,
ABCC4, ZZEF1, PTMS, BTN3A1, DNM2, MRPL58, ZNF282, ZNF281, RCOR3, TIMM23, ELF1, ELF2, ELF4, MICOS13, SLFN11, CFL2, DNM1L, SLFN13, PLEKHG2, AIP, RNF17, RNF10, CAMK4, STK40, COL4A2,
COL4A1, COX4I1, CCDC117, MCM10, LRGUK, SIX4, SIX1, UQCRC2, UQCRC1, RETSAT, GGCT, KDM3B, EIF2B4, EIF2B5, EIF2B3, MAB21L4, IFT140, LURAP1, TMEM144, TMEM141, RTKN2, FAM32A, ZMAT1, ZMAT2, ZMAT5,
TARS1, PSMA6, MBNL1, MBNL3, MYCBP, HABP4, NDRG1, NDRG2, NDRG3, NDRG4, SRSF5, SRSF4, SRSF1, SRSF3, SRSF9, CISD2, CLNS1A, ZNF580, ZNF582, ZNF589, FHIP2A, ZNF329, SRM, EIF2AK1, TIMCC,
TIMM17B, PIGG, PIGL, PIGO, NEMP1, PIGQ, PIGR, PIGX, NTRK3, SAP18, ATG2A, SWT1, NHP2, TMA7, TALDO1, CRY1, MLH1, CRYZ, WEE2, AKAP5, AKAP7, EIF2A, CETN3, PCLO, UCK1,
PHRF1, FSIP1, DNAJC5, DNAJC6, DNAJC7, DNAJC2, DNAJC3, SPAG17, CDK5RAP3, PMPCA, NEO1, ATP6V1B2, GUK1, MTCL3, TCP11L1, TCP11L2, ANGPT4, TAOK1, TAOK2, SLC22A14, NSMCE1, SERGEF, TOP1MT, TANC1, CES1,
CES2, ERBB3, SHC1, SMPDL3B, SELENOS, SMPDL3A, TRANK1, AHNAK, PKNOX1, PKNOX2, MED13L, VPS45, VPS41, GMEB2, RRP36, SZRD1, PPP1R15A, BLMH, KLF17, GBE1, NDUFS2, NDUFS3, NDUFS4, NDUFS8, ZRANB1,
ATP9A, PCOLCE, NKX3-2, PITPNM2, DNMT3B, AAK1, SNRPC, ZDHHC17, ZDHHC16, ZDHHC13, NCAN, ESPL1, DDX49, ZNF174, ZNF175, DDX43, PTER, DDX47, DDX46, PTEN, ELAVL1, LSM14B, SPSB3, HINT2, HINT3,
MOSPD3, ATP13A1, PLEKHO2, E2F4, ZDBF2, SNORA25, IZUMO4, ARFGAP3, RMC1, IFI27L2, ZNF436, TM6SF1, TXLNA, FEZ1, FEZ2, ATP6AP1, ATP6AP2, ACOT8, ACOT9, ACOT7, RBBP9, RBBP8, RBM34, RBBP5, RBBP4,
GSPT1, MIER2, TENT4A, LRBA, PPP2R5C, LCMT1, HYI, MPRIP, THUMPD3, PXDNL, AFDN, MLLT1, MLLT3, SYNJ1, OAS3, CDC6, CDC7, TMEM98, TMEM97, PEX1, PEX3, PEX5, PEX6, GNAI2, ACHE,
RPS11, PLCXD2, TSSC4, EIPR1, RRAGA, RRAGC, RRAGB, PTPRF, PTPRC, PTPRA, IFT27, IFT22, DMPK, RNASEH1, DMP1, RC3H1, RC3H2, IFIT2, ZFP28, WDR35, DYNC2I2, EIF4A3, EIF4A2, KCNC4, TLE1,
ABITRAM, AUNIP, TFPT, TFPI, CARINH, RIMOC1, FAAP20, BRD10, LTBP1, CRAT, LRWD1, MBD1, MBD3, REXO2, REXO4, SLC25A17, SLC25A12, CCDC15, CCDC12, ZNF280D, STAR, COX6B2, STAM, CLDN2, IRF1,
IRF8, SNX20, SNX27, RUNDC1, TRIM68, TRIM65, TRIM66, TRIT1, NRF1, LCAT, ARAP1, RAB15, PPP1R42, PARK7, NXPE3, DMTF1, GUSB, VIRMA, TNFRSF1A, CHRD, WASL, RHOBTB1, INO80E, INO80C, FAM43A,
CCNG1, CCNG2, GCAT, PDE9A, DAO, DAP, LRP12, BICD2, BBS7, AGL, AGK, PIK3CA, PPP4C, ZSWIM1, MAX, ERI3, CSDE1, COL1A1, HMCN1, BBLN, UTP23, CTH, VPS35L, RAB11FIP3, RAB11FIP5,
FAM78A, AASS, CD44, CD47, FAR2, PAK5, PAK2, NUBP2, GAS1, GAS6, SH3PXD2B, LYSMD2, CHPF2, LYSMD1, SMARCA2, SMARCA4, UNK, CUL9, CUL7, CUL1, CUL2, C11orf24, ICOSLG, ANXA11, MRPL4,
MRPL2, MRPL3, MRPL1, MRPL9, RTKN, CD79B, CBLN3, CERT1, GFUS, RPS6KC1, IDO1, CATSPER2, LRRC8C, CIAPIN1, PA2G4, TMA16, NR1I3, ULBP2, ULBP3, UQCC1, UQCC3, UQCC2, HOXC8, HOXC5, RBMX2,
POLR2G, POLR2C, POLR2B, POLR2I, VBP1, ITFG2, TMEM234, TMEM231, PEX39, MSX1, SIN3B, SUMO1, TMCO6, MIB1, UACA, ZIC1, ING5, ING1, SGK1, TMEM17, ZNF638, PRSS12, MEX3B, MEX3C, UBLCP1,
MTMR4, MTMR3, TACSTD2, DEPDC1, DEPDC7, DEPDC5, SCYL3, STXBP1, STXBP3, STXBP4, ENY2, ICE1, CDK6, CDK7, CDK9, SUPT3H, PRKCI, PRKCD, RER1, SGSM2, MUL1, PPIL4, PPIL6, CCDC97, CCDC91,
ZNF570, ZNF573, ZNF576, SETDB1, SETDB2, TOMM34, GPATCH8, RPL13, RPL18, RPL19, PDZK1IP1, PHKA1, FAM162A, TOP3A, ILK, RABEP2, RABEP1, RABEPK, SNRK, FAM174A, RB1CC1, GPR180, CENPB, GSE1, CGREF1,
BRSK1, TLR4, PLEKHA4, TFE3, UBXN4, UBXN1, PLEKHA1, TFEC, BTBD8, BLTP1, ECI2, ECI1, JAZF1, SYVN1, SSBP2, BCL10, AMZ2, ZNF776, ZNF773, L1CAM, SPRTN, GZMB, MYH11, LEF1, MTFMT,
NAA38, ATAD2B, PGF, PDE1C, DYM, CGNL1, EID2, SF3A2, TIFA, ZNF25, ZNF24, ZNF20, ZNF22, BBS10, RNPEP, RANBP9, CEMIP2, TSPO, ARNT, HDGFL3, PODXL, CAPRIN2, CCNT2, GAREM1, RUNX2,
SLC9A5, SLC9A1, ESR2, EARS2, TBX3, A2M, HNRNPA2B1, COG3, COG2, COG4, PCBP2, NHSL1, COP1, TRMT6, TRMT5, SEMA3A, SEMA3C, DESI2, ZNF251, ZNF250, ZNF256, SART3, C1QTNF6, CREB3L4, PLPP6,
IWS1, PRR11, PRR14, PRR15, FAAP24, C19orf47, TIMM13, TIMM10, C6orf118, RNF25, RNF26, TAF8, MYOF, TMEM41B, CNOT1, MYO6, EAPP, SLC12A6, SLC12A1, SLC12A8, LRRCC1, CCDC127, CCDC126, CCDC125, CCDC120,
ITPRID1, STK24, TCF25, PRR4, KDM4A, CRACR2A, PSME1, GRHPR, TAGLN2, ZMYND8, NARS2, NUP58, NUP42, MIS18BP1, NOP16, TIMM21, CDS1, CDS2, CDKN2C, S100B, THG1L, ZNF512B, GSS, GSN, ATP2B1,
ATP2B3, PPME1, CTNNBL1, PTPRN2, HSF2BP, AASDHPPT, NFATC3, SORL1, POLD1, POLD2, POLD3, DLC1, NUB1, ID2, ID3, ID1, GLI3, ORC5, ORC2, ORC1, DMKN, C2CD2, OSGEP, BARX2, SH2B3,
SASH1, ALKBH5, CYB5B, ESRP2, CHLSN, ZMPSTE24, MRPL37, MRPL34, MRPL38, THOC3, THOC2, THOC7, THOC6, THOC5, RNF103, RECQL5, RECQL4, GTSF1, GON7, NLK, NLN, PHLDB1, PHLDB3, MTMR11, MTMR10,
BBX, POR, ST3GAL3, ST3GAL2, RBM41, RBM45, PPM1F, PPM1E, PPM1D, PPM1B, PPM1L, CHEK1, GINS1, GINS4, ADPRM, ADI1, C3, RMND5A, SH3D19, AP3B1, AP3B2, PPP1CB, SANBR, HSDL2, SOCS5,
SOCS4, SOCS7, SOCS6, IL1R2, ABHD15, ABHD11, ARPC3, ARPC2, ERCC6L2, LAP3, RTL6, HIVEP1, HIVEP2, EOGT, STPG1, PGRMC2, PGRMC1, MINAR1, CMAS, SAMD12, SAMD10, IGF1R, POLR1G, ARHGAP17, ARHGAP15,
ARHGAP10, STARD7, ARHGAP18, PTRHD1, TEDC1, HID1, DDX17, ZNF124, VWCE, ARFIP1, ARFIP2, TRIP11, DNAL4, DNAL1, ARMC12, CSTF2T, MIGA1, GTF2E1, GTF2E2, PLEK2, OXLD1, MSH2, MGLL, MSH6, COPA,
HAL, RAI14, PNPLA7, PNPLA4, PNPLA8, RNF144A, C21orf91, PHTF2, PRKRIP1, RBMS3, CCDC102A, CCDC102B, HNRNPLL, BRMS1, FOXK2, DPY19L3, TMEM117, SLC35A5, SLC35A2, ASIC4, ABCB11, RBPMS, TOX4, TOX2, FYTTD1,
TNPO1, SPA17, METTL1, METTL4, METTL5, METTL6, HCFC2, HCFC1, ASZ1, MINDY1, MINDY2, ZNF688, ZNF687, NCAPD2, CCDC88C, SRGAP1, SRGAP2, DLK1, SMC3, SMC6, RCC1L, GRIPAP1, LTV1, TTC7B, GYG1,
HNF1B, HNF1A, ANKRD13D, PTK2B, MKLN1, CNTN1, TXNRD2, TXNRD3, DUSP18, CRYBG1, UNC80, FAM107B, IQGAP1, IQGAP2, IQGAP3, ZG16B, POU2F3, POU2F1, RNF187, RNF181, ZBTB20, ZBTB21, ZBTB25, CST3, SYT17,
SYT14, MBIP, STRN4, STRN3, MVB12A, COL13A1, GPSM2, CYCS, INTS14, STAC2, ANAPC15, MYC, TRMT1L, SPC24, CCDC66, TBC1D8, TBC1D9, MRPS35, TBC1D2, MRPS31, HSPA12B, SNUPN, FRMD4A, FRMD4B, LSM10,
LSM11, PRPF38A, GATA2, GATA3, CCND1, CCND2, TAF13, TAF1A, F3, ABR, TEP1, TEX261, TEX264, VSIG4, CSK, SH3BP2, CYB5D2, MAPK7, BCO2, PAF1, DTD1, AATF, LMTK1, MFSD8, ABHD14B,
INTS6L, MAGI1, GPBP1L1, BST2, SMTNL2, ZNF267, LY6K, TYW1, SPATA24, CYC1, SCAMP4, TSPAN2, TSPAN8, TSPAN9, ZNF446, ZNF449, L3MBTL2, SERAC1, AP1G1, BUD31, XKR4, HSP90AA1, SCP2, HJURP, DOK4,
RAB3D, ARMC8, ARMC9, ODAD2, ARMC3, ACTL6A, RANGRF, HSPA4, CEP83, TTK, SFT2D1, DAP3, TMEM192, FOXC1, SHROOM3, MIOX, MYEOV, SRPK1, SRPK2, RPN1, RPN2, ASB9, DMAC2, TMEM42, ZNF606,
ZNF608, GCK, PRPF40B, GPCPD1, SEPHS2, PRELID3B, DLST, PAXX, SNAPIN, PAPOLG, ZSCAN32, ZSCAN31, WDR62, ASRGL1, SKIC8, TONSL, KIF5B, IFNGR1, USP48, USP40, VDAC3, VDAC2, MCM3AP, RPL26, RPL21,
ATG7, ATG5, ZUP1, MISO1, C3orf38, ACYP2, ACSL4, ACSL5, TRIM38, AP1AR, NEDD4, NEURL4, DECR2, DECR1, COMMD9, COMMD2, ZMYM2, ZMYM4, ANO7, ANO1, ANO2, HIP1R, CHUK, ASH2L, RGMB,
F11R, APOBEC3A, LPIN2, LPIN1, SLC1A4, SLC1A1, SLC1A3, RSPH4A, MCUB, CCNL1, NOMO1, BAZ1A, ATRIP, GTF2IRD1, TBC1D32, TRNAU1AP, TMEM126B, TAF9B, SF3B5, SF3B4, CNIH1, RLIM, EDRF1, ADD1, CWC22,
C9orf40, CARNMT1, FMO3, CASZ1, CFAP119, JADE3, JADE2, JADE1, SHQ1, LSM3, TSEN2, STX10, STX17, MOSPD2, MOSPD1, PAN3, DPP8, DPP7, HS1BP3, TMIGD1, CEP164, BCAN, BCAM, CWF19L1, CWF19L2,
DUSP6, RBL1, RBL2, HEY1, MTF1, TMLHE, UFL1, CNP, SEMA4D, SP110, ACTA2, ZNF197, ZNF195, ZNF222, KCNQ5, HOXC11, PLN, RTTN, OTUD3, HTRA2, UNC5CL, PEA15, BNC2, BZW2, CRAMP1,
RAD18, LINS1, TNNC1, LDB1, SPRY3, TRPC1, TRPC7, SEC62, HRNR, QTGAL, MYH6, MYH7, MYH9, VGLL3, CADM4, VGLL4, MARF1, SATB2, CNNM4, PIP5K1C, PIP5K1A, PHF12, GPR34, SUGT1, ZC3HAV1,
SCEL, APLP2, GK5, PTPDC1, NADK, PUS10, CTDSPL2, DIP2B, AHCYL2, STUB1, CAPN7, CAPN5, SEPTIN10, PRRC2C, CDV3, GRAMD2B, GRAMD2A, ZNF521, ZNF527, ZNF526, ZNF524, ZNF529, C1GALT1, PIM1, GORAB,
FKBP4, FKBP5, FKBP7, FKBP8, FKBP9, MAN2C1, PRRC1, LAT, AK5, ETAA1, RCAN3, PARVA, BEND2, BEND3, YAP1, TUBGCP4, TUBGCP5, KIF13A, TGDS, HPS4, HPS3, HPSE, ARID1B, YIPF1, YIPF3,
YIPF2, YIPF4, YIPF6, SPTAN1, SUDS3, LRRC75A, YPEL5, MRTFA, SAPCD2, HAT1, PI4KB, OXSR1, RRS1, RPL10A, KY, USP5, KRABD5, TGIF1, LINGO2, PRPSAP2, NIN, MYO5A, FAM13B, FAM13C, DARS2,
STAT4, STAT3, STAT1, BMPR1B, MT3, SUCLG2, STPG3, ALDOC, TMOD3, ZNF79, ZNF71, ZNF77, ZNF74, LNPK, ELFN2, FZR1, BET1L, BTBD9, BTBD6, BTBD3, NOM1, SPATS2, NFIB, VCAN, ACAP3,
SELENOT, NFIC, SELENOM, SELENOK, SELP

Gene set: organelle
Organized structure of distinctive morphology and function. Includes the nucleus, mitochondria, plastids, vacuoles, vesicles, ribosomes and the cytoskeleton, and prokaryotic structures such as anammoxosomes and pirellulosomes. Excludes the plasma membrane. (Gene Ontology, GO_0043226)
